Hydrops fetalis
Homo sapiens, Enrichr library Rare Diseases GeneRIF ARCHS4 Predictions

Set type: genes associated with a disease
Resource: https://www.ncbi.nlm.nih.gov/gene/about-generif

Genes (200):
DCAF15, MAN2B1, AKT1, PBX2, ARHGEF2, GRINA, WDTC1, GATAD2A, NADK, FOXO4, ARHGAP45, HBB, NBEAL2, SEC61A1, GYPC, NCF2, HDAC7, RIN3, FERMT3, HCK, ZDHHC18, PLEKHO2, FKBP8, ANXA11, TCIRG1,
ZYX, SZRD1, CHPF2, PRMT2IP, TPD52L2, OGFR, GNAI2, HBA2, AP5B1, BLVRB, DOK3, GAK, GNB2, LRCH4, VASP, ARRB2, EHBP1L1, ARHGAP27, HBM, ARAP1, CTDSP1, BCL2L1, RARA, PKN1, APH1A,
SLC12A9, TREML2, CEBPB, IGF2R, MYO1F, LAMP1, SDF4, TMEM250, SUN2, KIAA2013, OAZ1, TGFB1, NFAM1, MAP3K3, PNPLA6, ARAP3, CYBA, PLCB2, GRN, TAOK2, TLN1, CAPZB, FURIN, TAGLN2, ADGRE5,
CAPNS1, MAP3K11, MED25, MBOAT7, EFHD2, ISY1-RAB43, NUCB1, ZDHHC5, SBNO2, IMPDH1, ZNF865, IL17RA, NCF4, MYO9B, TNFRSF10C, RAB35, SLC25A39, EHD1, PLXND1, CEACAM3, ZDHHC7, PHOSPHO1, XPO6, CAPN1, TRIM25,
TRAPPC14, STRN4, HLA-A, ABTB1, PXN, ATG2A, PCNX3, PPM1F, MSN, PACSIN2, CSK, SLC10A3, INPPL1, R3HDM4, PRKCD, NCF1B, DNM2, ERF, LILRB3, LRRC25, THEMIS2, HBA1, MOGS, CLCN7, BSG,
GMIP, PPP6R1, MYH9, ELF4, XAB2, RAB5C, WDR81, STAT6, RHOG, NDOR1, SHKBP1, AMDHD2, SART1, PGAP6, RAB1B, WAS, STXBP2, FBRS, SH3BP1, RXRA, SIPA1, KLF16, UPF1, PACS1, GAA,
DYSF, AP5Z1, CSF2RB, ANAPC2, SLC4A2, MAPKAPK2, BAG6, STK40, FLII, LASP1, MGAT1, IKBKG, EML3, REXO1, SEPTIN9, VSIR, TYK2, MAP2K3, CORO1B, LRP10, ABCD1, WDR1, PPP1R12C, PPP1R18, MAF1,
OSCAR, TMEM127, RPS6KA4, GRK2, TNFRSF1A, SPI1, RPS6KA1, SH3BP5L, TFE3, APOBR, ABCA7, TMBIM1, GPSM3, CHST15, KHNYN, SECTM1, FMNL1, SLC16A3, ADAM15, SUPT6H, ADAM8, GRK6, SLC38A10, DHX34, ELL
